Compound: LX-7101
Species: Homo sapiens
Database: Probes & Drugs

Targets (4):
- LIMK1 (LIM domain kinase 1): biochemical pActivity 7.56; cellular pActivity 7.63
- LIMK2 (LIM domain kinase 2): biochemical pActivity 8.37; cellular pActivity 8.17
- ROCK1 (Rho associated coiled-coil containing protein kinase 1): biochemical pActivity 6.41
- ROCK2 (Rho associated coiled-coil containing protein kinase 2): biochemical pActivity 7.5
